Organism: Mus musculus
Source: MSigDB 2026.2.Mm, Mammalian Phenotype Ontology

Members (60):
Aldh1l2, Arhgap17, Arid3a, Atm, Atp11c, Avpr1a, Bach2, Bank1, Blnk, Btk, Card11, Cd22, Cd6, Cd72, Cd79a, Cd79b, Cd81, Cdh17, Cr2, Dapp1, Dock2, Ebf1, Ets1, Fgfr4, Hax1,
Ighm, Ikzf1, Il6st, Klhl14, Klhl6, Malt1, Nedd9, Nfkb1, Nfkb2, Nfkbid, Niban3, Pepd, Pik3ap1, Pik3cd, Pik3r1, Plcg2, Plcl2, Pnp, Prkcb, Prkdc, Ptpn6, Ptprc, Rac2, Rorc, Samsn1,
Sema4d, Sfn, Siglecg, Spi1, Tg, Themis, Tlr8, Tnip1, Xrcc5, Zeb1

Gene set: MP_ABNORMAL_B_1A_B_CELL_MORPHOLOGY
any structural anomaly of the B-1 B cell subset bearing the CD5 surface marker
Exact source: MP:0008164
